Organism: Homo sapiens
Source: Harmonizome dataset DISEASES Text-mining Gene-Disease Association Evidence Scores 2025
Set type: disease
Association: gene-disease associations from automated text-mining of biomedical literature
Measurement: association by text-mining

Genes (289):
ERCC2, GTF2H5, ERCC3, MPLKIP, XPA, ERCC1, RNF113A, RAD23B, GTF2H4, GTF2E2, ERCC8, ERCC6, CCNH, DDB2, PPP3R1, GTF2H1, BRIP1, ERCC5, UVSSA, GTF2H2, BIVM-ERCC5, ERCC4, GTF2E1, DDX11, DDB1,
WRN, GTF2H3, CDK7, CETN2, LIG1, XPC, CMIP, FEN1, XRCC1, RTEL1, TP53, SRSF1, XRCC5, ATM, XAB2, RAD51, XRCC6, MNAT1, CLMP, MAPK1, RECQL4, PCNA, PRKDC, RAD50, APEX1,
DNA2, XRCC4, NHEJ1, OGG1, EXO1, PIK3CG, AKT1, PIK3CA, PTGS2, LIG3, PIK3CD, PIK3CB, MAPK14, BRCA1, RAD52, RNF2, APTX, MMS19, TP53BP1, JUN, CHEK1, GTF2B, TCEA1, IL6, RELA,
TNF, RPA1, MDC1, SUGCT, TCEA2, CHEK2, CIAO1, CUL4A, LIG4, CASP3, ZMPSTE24, ATR, RAD23A, POLL, RECQL, TCEA3, EGFR, MSH3, RAD9A, SPINK5, IL1B, ESR1, TOPBP1, TARS1, MUTYH,
HSP90AA1, PTGS1, H2AX, DSG4, ABCA12, MAPK8, FANCM, PNKP, FANCD2, POLR2I, HMGN1, BRCA2, CIAO2B, RBBP8, GAPDH, TDP1, HELQ, PARP1, UNG, ELOF1, NTHL1, PNPLA1, ASCC2, MTOR, STAT3,
POLI, MMP9, TBL1X, HUS1, ACTB, MUS81, IL17A, MARS1, SUPT4H1, MAPK3, SETX, ELOA2, SIRT6, DBR1, POLR2A, FANCI, SIRT1, ALOX12B, PPARG, SLX4, SMIM10L2A, TULP4, RAD17, TERF1, PALB2,
BCL2, MSH6, CDK2, CDKN2A, SRC, RAD51C, SLX1A, CARS1, FOS, DNAH8, TBP, ALOXE3, SERAC1, MSH2, MLH1, TGM1, ELOA, REV1, NIPAL4, BLM, IGF1, CYP4F22, FOXO4, PIF1, NUBP1,
MBTPS2, BUB1B, ENDOV, FANCA, TGFB1, MDM2, HIF1A, NEIL1, CXCL8, ATRIP, MLH3, CCK, RAD18, MYC, RECQL5, SMARCA2, NBN, FANCG, FANCL, CRYBA4, FANCB, RBX1, POLM, POLB, RNF168,
FANCC, TYR, CDKN1A, REV3L, RNF8, NFKB1, PAXX, CWF19L1, ATRX, GLB1, PMS2, RPA3, CHRM2, SDR9C7, NDOR1, TOP1, POLR3A, TERT, NCOA2, XRCC3, MMP2, CCND1, FANCF, LMNB1, CDK4,
GPN1, PMS1, EP300, POLH, TNMD, BAX, POLD1, CTNNB1, TWNK, SMARCA4, EGF, APLF, RMI1, HRAS, CERS3, EME1, H3C12, INS, RIMKLA, TINF2, KRT83, FAHD1, IL10, TDG, SNX9,
TUBG2, POLR2D, PIK3R1, FAAP24, CDK1, PIK3C3, GEN1, CHRM1, GSK3B, CIAPIN1, ERCC6L2, H3-5, H3C13, H3-4, H2AC20, POLR2G, TCHP, H2AC18, FBH1, GFER, H3-3B, RPA2, POLR2B, CLSPN, SMARCA5,
KAT2A, SYNJ2, NR3C1, PXDNL, PXDN, AARS1, FANCE, HSCB, PARP2, TYRP1, RAB9B, NEIL3, DKC1, CCL2

Gene list: Trichothiodystrophy
